microRNA set: pyrimidine dimer repair
Species: Homo sapiens
Database: miEAA, miRPathDB GO Biological process mature

microRNAs (1):
hsa-miR-548at-5p
